Organism: Homo sapiens
Source: ENCORI (starBase), predicted sites supported by Argonaute CLIP-seq

Targets (861):
HECA RPS10-NUDT3 STC2 ADAM10 MKNK2 SLC60A2 RHOQ ATP1B1 BCL2L13 SMCHD1 PCNX4 EIF1AD ZBTB41 FBXO33 EIF4A2 CHML COX5A GUCY1A1 AL121758.1 FUT9 ATXN7L3B MEX3B RAPGEF5 RAD50 MTDH
ZFYVE16 TRIQK TMEM38B PALS2 ITGB8 FAM13B BCLAF1 ERGIC1 PAFAH1B2 ACVR2A TBC1D5 TRIM36 RTL6 PPP1R9B PRDM1 PPP1R3B EIF1 NBEA PPA1 SPRING1 HSD17B12 MECP2 NIBAN1 CASD1 PRUNE2
NPAS2 BMPR1A ZNF652 ATMIN WSB1 C5orf15 MEAF6 TFF3 TOMM5 PABIR1 AGPAT5 ZDBF2 SLC39A1 JCAD DCUN1D1 PPP3R1 GPATCH2 MEF2A PCIF1 CPNE8 RNF141 SEC24A MAPK8IP3 NT5E UBE2V1
AGO3 GUCY1B1 POFUT3 GTF3C4 TMEM97 TWSG1 RCOR1 MRPS21 VOPP1 VIM SRSF2 LPXN TMTC3 RTN4 PRRC2C NR3C2 ADIPOR2 MYH10 GNG2 HOXA10 DENND5B ZNF850 RBAK GLCE MRS2
ZNF571 DHX33 SOAT1 CALD1 ATRNL1 ITM2B DGCR8 RP2 ALPK3 STX3 STRBP SYNE3 EMP1 SLC30A7 TMEM248 CAP1 SLC7A11 JOSD1 SLC25A5 KBTBD11 KLF15 AKIRIN1 ZBTB38 COMMD3 CELF4
LONP2 TNRC6A METAP1 CPOX TIMP3 TCF3 ZNF544 SYNJ1 MTAP CSRP1 CEBPA CCND2 GALK1 RPL37 SMARCD1 NDFIP2 DARS1 SLC20A2 IRF2BPL CENPN FAM117B LAMTOR3 NFIA TAF5L SLC25A32
IL1RAP FNDC3B PCDH17 USP38 ERI1 SETX TADA1 SDC3 GFPT1 GREM1 ITSN1 TBC1D9 ZNF284 ZNF624 TXLNG CRYBG3 DAB2IP PCDH10 CFL2 H1-0 AC012213.5 ADH5 ZNF12 MOSPD2 SERPINB9
ZNF609 SUZ12 CETN2 LYSMD2 LTO1 PTPRE RCBTB1 STK35 PLXND1 ABRACL RAB3GAP2 SNX13 FAM107B PHF20L1 ELOVL5 DAG1 RAB2A SGMS2 ADO SRSF1 MIEF1 HADH TRIM2 VCPKMT SBNO1
SPTLC1 NOVA2 FTO CDH2 TANK ARHGAP21 USO1 GLB1 ASF1A NECAB3 SCAF8 PPM1H ARHGAP29 HASPIN PTPRD SCAMP1 SNX17 FNBP4 BNIP3L G3BP2 TSC22D1 LPP NAV3 PHAF1 SLC16A9
PIP5K1A PANK1 PTGFRN PPP6R3 LITAF ITGA2 PPP1CB LIMS1 SFSWAP ELOVL2 PAPOLG RFK FBXO45 POMT2 PAPSS2 ANXA7 TET2 KITLG EPB41 SNAPC1 ZFAND5 CGNL1 AMMECR1 AREL1 KLF6
GGA3 SPRED1 TAOK3 LONRF2 MRPL35 OMG SMAD3 TSC1 AC015813.2 ERH MED4 YTHDF3 LTAP1 STK38L TAOK1 PPP3CA C18orf21 NAA15 HMGN4 PXN MOCS3 IL11 LONRF1 SPG21 SLC6A15
SGTB CREB1 B3GALNT1 MEN1 GATA3 NOL4L XIRP2 FBXO28 LARP1B DPH3 SEMA3D XPNPEP3 SSR3 MFAP3 SIGMAR1 ZNF207 SERPINE1 NUDT3 C1GALT1C1 MCFD2 EFCAB14 SPSB1 PM20D2 PSD3 PHF20
PPCS HACE1 MOB1B RLIM MED13 MAGT1 ZNF529 SEC14L1 NEDD4 KMT2A MYCBP2 WWP1 GDF11 MTRR ATAD2 SEC22A ALAS1 EEF1AKMT2 SUPT7L RGMB TNFSF10 ISOC1 KCNC4 ABHD17B LRP6
AEBP2 NSD1 NUS1 MPZL2 SELENOW ZMAT2 UBQLN4 C1orf216 TNPO1 MTPN KATNAL1 PCF11 SP3 UBN2 BPNT2 AGFG1 UQCC6 ENTPD1 COMMD3-BMI1 RAP2B MAP2 PPFIBP1 TBL1XR1 ZNF185 SLC7A2
CD2AP VAMP2 PJA2 MSANTD4 CTTNBP2NL CSRNP3 LANCL3 PTBP3 IFNAR1 KANSL1 ZBTB11 TRIM22 SMC6 NKAPD1 CCZ1B LRPPRC LATS2 SEMA3C WASF3 SRXN1 ASAP2 LEPR EMC2 MAP1LC3B KMT2E
FBN1 SLC35F5 GPRC5A CDC25B OVOL1 SPATA2 ARF4 TMTC4 DIRAS2 ULK3 PLEKHB2 TBC1D14 DAB2 PEDS1-UBE2V1 EIF2AK2 RNF38 SUN2 ZNF106 CA10 MCPH1 ERBB3 NOLC1 LPGAT1 STAMBP PTEN
CDIN1 ACTN4 ROCK1 PAG1 AC132217.2 PI15 ELK3 PRSS23 AL138752.2 ATP2B1 AHCYL2 CNN2 CRYZ UNKL DEPTOR FNDC3A ZFP1 BEND7 CRTC2 PIGT ZHX2 TRPS1 SVIP ASH1L DKK3
DEPDC5 ACER3 GNB4 CHD7 CYB5R3 CAST CENPQ WNT5A ARHGEF12 CUX1 SH3BP5 CD109 REPS1 ARPP19 KIF20B NCAM1 XRN1 SMAD2 LAMP1 TYW3 ACTR3 MAN1A1 SMAD4 NFIB GNAI1
VPS41 GYG1 RNF144B CLASP1 CABIN1 PPTC7 PLEKHA1 CNOT6L CAND1 SH3D19 PCDH9 NUCKS1 TMEM263 BNIP2 STAU1 HSPA13 DOCK9 STARD3NL NEIL3 ARL4D STK17B DENND2B MAP2K1 ENAH KLHL42
NRBP2 NOTCH2 RAB10 APAF1 LCP1 UBE3C ASAP1 DPP8 ITGB1 DSTYK TPM4 SUPT16H PIK3R2 LARP4 PDE4DIP NDUFC1 SKAP2 COQ10B BTBD3 CLDN12 PTPRJ TMEM106B ZNF219 TRIM44 PLEKHA5
ADAM19 GABRB2 ANKRD46 ZNF280C UBP1 SON ZDHHC5 MEGF9 PHIP HSPA4L ZC3H6 KLHL24 PRR15L OCRL ATXN3 LRRTM2 KBTBD7 MMP1 CDKN1B GNB1 BACH1 TSHZ1 CD46 POFUT1 BARD1
ZDHHC18 MYOZ2 PSMA7 PRAG1 C3orf38 PLEC IL13RA1 PPP1R15B NR6A1 SCRT1 GNA12 HGF FGD6 SF1 MTMR12 BUB3 RAB5A MYO9A DNAJC10 DEPDC1 LAMA4 PICALM ATP2B4 BCOR SPRY1
RIC1 TATDN2 AL358472.7 RAI14 MTURN AC073508.2 FAM168B ICE1 CSDE1 SEC23A BCL11B HERC3 DCAF16 PIK3AP1 PLN CRIM1 SLC2A13 ANGEL2 CREB3L2 CALCR TRAPPC6B AZIN1 OLFM3 CMTM6 PISD
TET3 ADGRL4 SMAD5 RB1CC1 IARS2 MPZL1 ACTR10 GAS6 MAPK1 PNP ALG10B TGFBR2 COL4A1 WASHC4 SLC11A2 TMEM243 AFF1 MRTFB TRIO ATP2A3 TRIOBP NEDD4L ZNF275 TLE3 ZNF460
EHBP1 IGFBP7 TRAM1 ZNF697 COL6A1 EEA1 PIK3CD DMRTA2 DBT TXNRD1 KCNK1 IL6ST CDC50A ACTG1 CAVIN2 ZDHHC23 MAP1B ZNF714 MBD2 TMEM256-PLSCR3 SCAF11 ADGRB3 LNPEP NRP2 ZNF91
AP3D1 PLEKHA6 HLA-DQA1 ANKAR TNRC6B OSBPL3 HAS2 POU3F2 LARP4B ATAD5 HTRA2 SEPTIN2 PRDM2 EXT1 STOM ZDHHC8 MEF2C AC007192.1 QKI ARPC5 SPRED2 MINDY2 STEAP2 PPP2R5C PHC3
NCK1 XPO1 ATP5MF DVL3 ZKSCAN8 KDR NAPB KPNA4 MGAT4A MYO5A KIF3B MARCHF5 TOR2A TRA2B SCFD1 PHTF2 MYEF2 TTC5 GPD2 NFAT5 JMY PFN1 RPS6KA3 WDR6 ZNF451
ABCA1 NPNT SLC4A7 NHLRC2 ZNF141 SACS MYLIP FBXL3 YIPF4 ROCK2 THAP1 TCEA1 SLC35B4 LAMP3 GTPBP10 GMPR2 IREB2 RPL39 DCBLD2 ADCY3 SEPTIN11 ITGB3 LRCH2 PDS5A SMARCA2
MAP9 SCARA3 GCLC ITGAV CAPN2 RAB7A HNRNPA2B1 SFXN5 EID1 NEBL CCDC186 ZC3H4 PGAM1 H2AZ1 KIF2A RPL23A PRKCD EIF3A PLSCR3 TRUB1 SCPEP1 PKN2 TUBA1B ATL3 RICTOR
DUSP16 PDS5B ADAMTS9 NADK2 SORBS2 UBXN8 TOX3 KCTD12 XIAP SLC71A2 BMP2K ZYG11B ZMYND11 SLC1A3 CCNA1 SLAMF7 FRMD6 UNC119B STC1 ZDHHC21 TCF4 HSP90AA1 VAPA BCAT1 UGCG
KPNA5 GTPBP2 DEGS1 SCN2A ARFGEF2 ZNF264 WDR82 ZNF605 IRF2BP2 ARCN1 NUDT21 SLC38A1 EFR3A RBFOX1 FBXL12 UMAD1 NIPA1 CASP3 CCP110 PID1 RHOT1 CASP2 TNRC6C PHLPP2 PRKAA1
OTUD4 OSTC IKZF2 GNG12 COL18A1 POLI SUN1 HDGFL3 YPEL2 AP4S1 IGF2 FERRY3 ZNF566 KLHL7 GINM1 MAP3K12 VCL SESTD1 KIAA0232 DMXL1 MAPK9 SMARCE1 ATP7B TTL AC116366.1
RAPGEF6 M6PR ATP13A3 PTAR1 RGS5 DIO2 NDUFAF8 AC069544.1 SH3BGRL2 SRP14 RGL1 GOLGA2 HIF1AN CNN3 GPATCH2L BLOC1S6 CEP170B TBC1D20 CXCL2 DENND6A MAP3K2 IGF1 PDPR FOXJ3 MED1
RPS6KA2 SLC41A1 SRP9 RASGRP1 ETFRF1 GCLM AP1S2 DICER1 MBNL2 EP400 PDCD11 PHLPP1 PRKACB IQSEC1 CPED1 LZTFL1 ZIC5 DCAF8 KHK STK24 CHD9 FOXN2 FOXP2 ATXN7L1 BCL11A
MGA ANP32A RPS4Y1 PRDM8 KDM5A IGFBP4 CLGN IGF2BP1 IPO8 FXYD6 ETNK1

microRNA: hsa-miR-190a-5p
